Relations of Homo sapiens MOGS in curated interaction databases, through Pathway Commons

MOGS interacts with AGR2 (BioGRID) [PMID 30575818]; ARHGAP24 (BioGRID) [PMID 36168627]; ATG16L1 (BioGRID) [PMID 30196744]; ATP5MG (BioGRID) [PMID 24981860]; AURKB (BioGRID) [PMID 23443559]; BIRC3 (BioGRID) [PMID 30948266]; BMI1 (IntAct) [PMID 34316702]; BRD7 (BioGRID) [PMID 30940648]; C9orf78 (BioGRID) [PMID 35241646]; CALR3 (BioGRID) [PMID 31056421, 34079125]; CAMK1 (IntAct/BioGRID) [PMID 32707033]; CANX (IntAct/BioGRID) [PMID 26344197, 29568061, 35271311]; CCDC47 (BioGRID) [PMID 35271311]; CD1A (BioGRID) [PMID 33961781]; CD274 (BioGRID) [PMID 32941674]; CDKN1A (BioGRID) [PMID 23443559]; CEP250 (BioGRID) [PMID 23443559]; CEP57 (BioGRID) [PMID 23443559]; CEP76 (BioGRID) [PMID 23443559]; CFTR (IntAct) [PMID 36012204]; CHGB (IntAct/BioGRID/HPRD) [PMID 16169070]; CIT (BioGRID) [PMID 31586073]; CLEC12B (BioGRID) [PMID 33961781]; CLEC16A (BioGRID) [PMID 36538041]; CLEC2D (BioGRID) [PMID 33961781].
MOGS interacts with CLUAP1 (BioGRID) [PMID 29615496]; COLGALT2 (BioGRID) [PMID 33961781]; CTSS (BioGRID) [PMID 34709727]; CUL3 (BioGRID) [PMID 35563538]; CYB5R3 (BioGRID) [PMID 31536960]; DDRGK1 (BioGRID) [PMID 32807901]; DNAJB11 (BioGRID) [PMID 33957083]; DNAJC14 (BioGRID) [PMID 33957083]; DNAJC15 (BioGRID) [PMID 33957083]; DNAJC25 (BioGRID) [PMID 33957083]; DNAJC3 (BioGRID) [PMID 33957083]; DNAJC30 (BioGRID) [PMID 33957083]; DNAJC9 (BioGRID) [PMID 33957083]; DPP4 (BioGRID) [PMID 34709727]; E2F4 (BioGRID) [PMID 35253629]; EDEM3 (BioGRID) [PMID 28366632]; EFTUD2 (BioGRID) [PMID 28515276]; EP300 (BioGRID) [PMID 33742100]; ESR1 (BioGRID) [PMID 33731348]; ESR2 (BioGRID) [PMID 29509190]; EVC2 (IntAct/BioGRID) [PMID 26638075]; FBP1 (BioGRID) [PMID 32041737]; FBXW7 (BioGRID) [PMID 33658012]; GANAB (BioGRID) [PMID 26344197]; GRK7 (IntAct/BioGRID) [PMID 32707033].
MOGS interacts with GSK3B (BioGRID) [PMID 30711629]; H3C1 (IntAct/BioGRID) [PMID 29568061]; H3C10 (IntAct/BioGRID) [PMID 29568061]; H3C11 (IntAct/BioGRID) [PMID 29568061]; H3C12 (IntAct/BioGRID) [PMID 29568061]; H3C2 (IntAct/BioGRID) [PMID 29568061]; H3C3 (IntAct/BioGRID) [PMID 29568061]; H3C4 (IntAct/BioGRID) [PMID 29568061]; H3C6 (IntAct/BioGRID) [PMID 29568061]; H3C7 (IntAct/BioGRID) [PMID 29568061]; H3C8 (IntAct/BioGRID) [PMID 29568061]; H4C1 (BioGRID) [PMID 30804502]; H4C11 (BioGRID) [PMID 30804502]; H4C12 (BioGRID) [PMID 30804502]; H4C13 (BioGRID) [PMID 30804502]; H4C14 (BioGRID) [PMID 30804502]; H4C15 (BioGRID) [PMID 30804502]; H4C16 (BioGRID) [PMID 30804502]; H4C2 (BioGRID) [PMID 30804502]; H4C3 (BioGRID) [PMID 30804502]; H4C4 (BioGRID) [PMID 30804502]; H4C5 (BioGRID) [PMID 30804502]; H4C6 (BioGRID) [PMID 30804502]; H4C8 (BioGRID) [PMID 30804502]; H4C9 (BioGRID) [PMID 30804502].
MOGS interacts with HADHB (BioGRID) [PMID 31536960]; HAUS2 (BioGRID) [PMID 23443559]; HDLBP (BioGRID) [PMID 36244648]; HLA-DQA1 (BioGRID) [PMID 33961781]; HLA-DQB1 (BioGRID) [PMID 33961781]; HNRNPF (BioGRID) [PMID 22939629]; HNRNPR (BioGRID) [PMID 22939629]; HPN (BioGRID) [PMID 33961781]; HSF1 (BioGRID) [PMID 36339263]; HSPA1A (BioGRID) [PMID 32687490]; HSPA1B (BioGRID) [PMID 32687490]; HSPA5 (BioGRID) [PMID 33957083]; HSPA7 (BioGRID) [PMID 32687490]; INS (BioGRID) [PMID 32457219]; JUN (IntAct) [PMID 25609649]; KCNK3 (IntAct) [PMID 36012204]; KPNB1 (BioGRID) [PMID 33961781]; LGALS3BP (BioGRID) [PMID 23443559]; LMBR1L (BioGRID) [PMID 31073040]; LMNA (BioGRID) [PMID 32344865]; LOXL2 (BioGRID) [PMID 31409639]; LRRC59 (BioGRID) [PMID 34079125]; LRRK2 (IntAct) [PMID 24725412, 31046837]; MAGEA8 (BioGRID) [PMID 33961781]; MCM2 (BioGRID) [PMID 25963833].
MOGS interacts with MED4 (IntAct/BioGRID) [PMID 25281560]; METTL14 (BioGRID) [PMID 36597993]; MGST1 (BioGRID) [PMID 31536960]; MKI67 (IntAct/BioGRID) [PMID 26949251]; MORC3 (IntAct/BioGRID) [PMID 26496610]; MYC (IntAct/BioGRID) [PMID 17314511]; NCDN (BioGRID) [PMID 28561026]; NCL (BioGRID) [PMID 27049334]; NEUROG3 (BioGRID) [PMID 33961781]; NFKB1 (BioGRID) [PMID 27609421]; NFX1 (BioGRID) [PMID 31059266]; NPM1 (BioGRID) [PMID 35271311]; NTRK1 (IntAct/BioGRID) [PMID 25921289, 35384245]; NTRK3 (IntAct/BioGRID) [PMID 35384245]; NUP62 (BioGRID) [PMID 22939629]; PDIA4 (BioGRID) [PMID 34079125]; PHB1 (BioGRID) [PMID 27025967]; PLD4 (BioGRID) [PMID 35007762]; POLR2G (IntAct/BioGRID) [PMID 26496610]; PRC1 (BioGRID) [PMID 31586073]; PRKACG (IntAct/BioGRID) [PMID 32707033]; PRKCI (IntAct/BioGRID) [PMID 31980649]; PRKN (BioGRID) [PMID 35509820]; PSKH1 (IntAct/BioGRID) [PMID 32707033]; RAB5A (BioGRID) [PMID 22939629].
MOGS interacts with RAC1 (IntAct/BioGRID) [PMID 31980649]; RAF1 (BioGRID) [PMID 36244648]; RANBP1 (BioGRID) [PMID 35271311]; RAP1B (BioGRID) [PMID 22939629]; RARA (BioGRID) [PMID 35271311]; RC3H1 (BioGRID) [PMID 30209976]; RECQL4 (BioGRID) [PMID 29229926]; RIGI (BioGRID) [PMID 32513696]; RNF11 (BioGRID) [PMID 31985874]; RNF123 (BioGRID) [PMID 29676528]; RNF4 (BioGRID) [PMID 29180619]; RPL31 (BioGRID) [PMID 22939629]; RPN2 (BioGRID) [PMID 35271311]; RPS24 (BioGRID) [PMID 22939629]; RRP1 (BioGRID) [PMID 33961781]; RUFY1 (BioGRID) [PMID 36282215]; RYBP (IntAct) [PMID 34316702]; S100P (BioGRID) [PMID 33961781]; SCGB2A1 (BioGRID) [PMID 33961781]; SEC61B (BioGRID) [PMID 34079125]; SENP3 (BioGRID) [PMID 26511642]; SLC16A11 (IntAct) [PMID 28666119]; SLC25A4 (BioGRID) [PMID 31536960]; SOX2 (BioGRID) [PMID 34732716]; SQSTM1 (BioGRID) [PMID 30581152].
MOGS interacts with STAU1 (BioGRID) [PMID 23125841]; SYNE3 (BioGRID) [PMID 34079125]; TCTN1 (IntAct/BioGRID) [PMID 26638075]; TCTN2 (BioGRID) [PMID 33961781]; TECR (BioGRID) [PMID 22939629]; TGOLN2 (BioGRID) [PMID 35696571]; TMEM106B (BioGRID) [PMID 33545068]; TOMM40 (BioGRID) [PMID 31536960]; TOMM5 (BioGRID) [PMID 31536960]; TOP3B (BioGRID) [PMID 34709727]; TP53 (BioGRID) [PMID 23443559]; TRIM67 (BioGRID) [PMID 36215168]; TUBA1A (IntAct) [PMID 27291054]; TUBB3 (IntAct) [PMID 27291054]; TUBGCP4 (IntAct/BioGRID) [PMID 24981860]; UBA5 (IntAct/BioGRID) [PMID 26496610]; UBL4A (BioGRID) [PMID 23246001]; UBQLN2 (BioGRID) [PMID 30442662]; UGT2B7 (IntAct) [PMID 24366439]; USP11 (IntAct/BioGRID) [PMID 26496610]; VAPA (BioGRID) [PMID 34079125]; VDAC1 (BioGRID) [PMID 31536960]; VDAC2 (BioGRID) [PMID 31536960]; VDAC3 (BioGRID) [PMID 31536960]; WDR5 (BioGRID) [PMID 33022573].
MOGS interacts with YBX1 (IntAct) [PMID 22118625]; ZNF746 (BioGRID) [PMID 25315684]; ZRANB1 (BioGRID) [PMID 35944360].